GO term: nuclear outer membrane
Species: Homo sapiens
Database: Gene Ontology annotations
Description: The outer, i.e. cytoplasm-facing, lipid bilayer of the nuclear envelope; continuous with the endoplasmic reticulum of the cell and sometimes studded with ribosomes.
Identifier: GO:0005640
Synonyms: nucleus outer envelope; perinuclear membrane
Parent terms: is a nuclear membrane; is a organelle outer membrane; part of nuclear outer membrane-endoplasmic reticulum membrane network
Aspect: cellular component
Evidence codes: EXP inferred from experiment; IBA biological aspect of ancestor; IDA direct assay; IEA electronic annotation; ISS sequence or structural similarity; TAS traceable author statement

Genes annotated directly (21):
- CLMN (calmin): is active in, IBA
- CPTP (ceramide-1-phosphate transfer protein): located in, EXP PMID:23863933; IEA
- DHCR7 (7-dehydrocholesterol reductase): located in, IDA PMID:9878250
- EMD (emerin): located in, IDA PMID:17785515; IEA
- ENO1 (enolase 1): located in, IDA PMID:11134351
- GHRHR (growth hormone releasing hormone receptor): located in, IDA PMID:10461027
- GUCY2D (guanylate cyclase 2D, retinal): located in, TAS PMID:7777544; IEA
- GUCY2F (guanylate cyclase 2F, retinal): located in, TAS PMID:7777544; IEA
- ITPR3 (inositol 1,4,5-trisphosphate receptor type 3): located in, ISS
- KASH5 (KASH domain containing 5): is active in, IBA | located in, ISS; IEA
- LTC4S (leukotriene C4 synthase): located in, IDA PMID:12023288; IEA
- PSEN1 (presenilin 1): located in, IDA PMID:9246482
- PTGS2 (prostaglandin-endoperoxide synthase 2): located in, IDA PMID:9545330; IEA
- RETSAT (retinol saturase): located in, IEA; ISS PMID:15358783
- SIGMAR1 (sigma receptor chaperone 1): located in, EXP PMID:10406945; IEA
- SMPD4 (sphingomyelin phosphodiesterase 4): located in, IDA PMID:31495489
- SYNE3 (spectrin repeat containing nuclear envelope family member 3): is active in, IBA | located in, IEA
- SYNE4 (spectrin repeat containing nuclear envelope family member 4): is active in, IBA | located in, ISS; IEA
- TMEM53 (transmembrane protein 53): located in, EXP PMID:33824347; ISS; IEA
- TRAPPC2B (trafficking protein particle complex subunit 2B): located in, IDA PMID:11134351
- UGT2B28 (UDP glucuronosyltransferase family 2 member B28): located in, IDA PMID:11300766

Genes annotated directly: located in, ISS; IEA (5):
NUTF2 TMEM109 SLC22A3 NAV3 ITPRIP

Genes annotated directly: located in, IEA (6):
- BOK (BCL2 family apoptosis regulator BOK)
- DMPK (DM1 protein kinase)
- LRPPRC (leucine rich pentatricopeptide repeat containing)
- SNCA (synuclein alpha)
- SYNE1 (spectrin repeat containing nuclear envelope protein 1)
- SYNE2 (spectrin repeat containing nuclear envelope protein 2)
